# hsa-miR-1247

Organism: Homo sapiens
Source: Enrichr library TargetScan microRNA 2017
Set type: predicted targets of a microRNA
Resource: http://www.targetscan.org/

Genes (770):
KLF13 DISP3 GNG4 MCHR1 NAA16 LEPROTL1 CLUH ENTREP2 TMEM167B CNKSR2 TMEM120B SLC43A2 NLN PHACTR3 DLC1 ABHD5 HSPBP1 ANGPT2 ELFN2 MAP2K2 TRIM26 PPIF SIT1 OPRL1 MCPH1
ANO5 NDRG4 C8orf34 ATP6V1B1 UVSSA MYO1D PRDM16 KIF1A FOXK2 MIGA1 ATG14 MAN2A2 NXPH4 PLCXD3 GPR17 RAB36 NIBAN3 KIF1B CHMP7 CPXM1 UMPS MAN2B2 TLR6 COL22A1 MOCS1
DISC1 HAUS5 NEDD4L KMT5A SLC20A2 SCARB1 MAPK11 WARS1 JUN SNRPE POLR3A GLTPD2 ZNF529 GSE1 ZNF320 LIX1 RFLNB APBB1IP HPN TAFA5 DNAJC16 LRRTM1 SRSF8 GZMM EFHD2
CACTIN ADCY1 RBM19 THUMPD1 KLHL28 PLEKHG4B DEXI SYNPO2 ANAPC16 SUMO2 MVB12B C1QTNF6 CACNA1I KAT6A DUX4L2 CBX7 MARK2 C1orf21 TOR4A ZNF618 UCN2 AP5Z1 RBM33 FAM53B UBE3C
CD8A GLIS2 SMARCC2 NFAM1 PTTG1IP PARD3 ZNF512B EPM2A SLC6A19 CABLES1 HSD3B7 ACKR3 OGFOD3 HTR5A ZNF831 RALGPS1 TRIP10 H2AJ FOSB GRK2 ALS2CL P2RY11 EDA ZNF605 HDAC11
PAX7 ANTXR2 LAMA4 EPG5 DNAI2 GAPT FAM131B RAPGEF2 BANP KIRREL3 GATA2 BACH2 CYYR1 LTO1 LAMTOR3 KCNK13 RASL10A GRIA3 SEMA3F PLG MEIS3 CUX1 ASB13 SH3PXD2A GPR55
LSM4 CD93 CSNK2A2 SCAI ELF4 FNBP1 GNA12 DUX4L6 FUS TMEM201 TMEM184B SYT7 FUT7 VPS18 CLDN4 CSF3 FAXC PSAPL1 EPOP EDEM1 EPHB2 GRM6 SLC30A3 NRP1 PHF19
ABCB8 RAB11B TNFSF12-TNFSF13 NOL3 DUX4L3 METTL16 BRSK1 DNAJC30 ZBED4 DTX2 CPEB4 THEM6 F2RL3 SLC6A7 EEPD1 OAZ2 SUN2 GALNT16 CACNG8 ATP6V1C1 DVL1 CELSR1 DUX4 STX17 ZFTRAF1
DAPK3 IGSF9B REEP2 NCS1 MAPK1 STMN3 KDSR JARID2 KLHDC7A VGLL3 INHBB KIF3C FGF17 UNC13A NTNG1 NPTX2 GRIK5 NIBAN2 TCEANC2 GATAD2B SMAD2 PAX2 GTF2H5 RANBP10 GAB3
RXRA CDIP1 MRPL57 ATP6V0E2 KRTAP10-1 CDC34 LPA MPP3 CBL AMACR SASH3 BRD1 RIGI SPOCK2 MAEA CDH23 HOXC5 DUSP26 ZZEF1 CALB2 DIDO1 MRGPRX4 TOLLIP GIGYF1 KLC2
ETS2 LRTM2 CREBZF RORC TSPAN33 DNASE2 SPPL2B PNRC1 MRM2 RPA1 S100Z NOTCH2NLA ANKRD54 SLC7A1 NTNG2 YAF2 IP6K1 PANK4 SLC35E1 AP2A2 CSMD1 LRATD2 PHLDB3 PIM1 CHRNA4
FOXK1 SYNRG DNAJC5 TMEM132C ITPKC CDV3 KNDC1 LINC02693 NKX2-3 C14orf180 TPM3 FAM20B CYB5R3 LIPE GABBR2 CATSPER1 NEIL2 CLSTN3 TSSK1B PRR14L CACNA1C GTF3C1 LRRC4 PGGHG RTL5
DUX4L5 FAM219A TMEM242 FHIP2B CCM2L MCTS1 PRKRIP1 PPAN-P2RY11 DNAJA3 REXO1L1P CBFA2T2 NFIX RAP1GAP2 TSC22D4 MYO1C PLEC SF3B3 CTNS MAGIX ABHD2 SLC29A1 ZNF3 SHC3 PDX1 ASB6
DNAL4 CDC42EP4 MGAT3 CCNK ADRA2B USP22 PPP2R3B ZC3H12D TRIM39 ZNF708 HIP1 IL22RA1 H6PD B3GNT3 MLST8 SIVA1 TNFRSF4 SNTB1 DUX4L4 GALNT11 PRSS57 DOCK8-AS1 CASKIN2 TRAM2 BTBD9
SEC14L1 WNT3 PIK3C2A MYADML2 C10orf55 KDM6A PAFAH1B2 ANO6 PIRT CHST8 ITSN2 TMEM26 MCEMP1 KMT2D CDK9 PLIN4 URM1 SRCIN1 RBFOX3 SLC12A4 FFAR4 C3orf52 JMJD4 RAB11FIP3 RAB3B
NDEL1 MICAL3 NUP210 CCNP NIPAL3 TENM1 AIPL1 CROCC MAP3K9 RNGTT CCDC97 WNT3A APOLD1 PCDH1 PCID2 PPM1F RAB3IP CCL16 JAKMIP3 ZNF2 PARP8 SLC26A11 LEPR MOB2 FBXL18
ANKRD35 YIF1B NPLOC4 PDLIM2 SEMA3B CNOT6 CTU2 SH3BP2 GPR26 STAB2 NFX1 NTN1 TLDC2 MORN5 TSPYL4 NELL2 CYP26B1 N4BP3 ZNF850 NSL1 TAOK3 PLEKHA8 SETX RTL10 METTL21A
WDR76 ZC3H6 PLPP2 GGACT ATXN1 BCR MMP17 TRIM72 RILP AGPAT3 GIT2 PLA2G2F AUTS2 ADAM11 SOX15 MUC20 RND1 SPSB1 BSDC1 HNF4A PDXK PITPNM3 PHF21A TPCN1 POFUT1
AJAP1 PAQR4 CLDN19 RARA KIAA1671 DVL3 CEACAM4 MYCBP2 ANKRD27 CYTH3 ADH7 HPS4 ARL11 HES5 GPC1 AGFG2 OSR1 ZNF324B NKX2-1 PXDC1 RBM10 BTBD2 TESK2 HIPK2 SULF1
AP3D1 NDUFA11 ROBO4 ACBD3 ZKSCAN3 ARHGAP35 ZNF784 ADRA2C KIF13B TIGAR TTYH2 USP5 COX15 GATD3 FGB P3H3 ZNF48 RCC2 SHROOM2 CBFA2T3 IBA57 LBH MAPK9 HSPA12A SYNM
TMEM185A ADARB2 CFLAR VPS37B PLS3 ZNF787 FUT1 LPIN2 RUMY2 FADS2 ARF6 CERS3 BEND7 NF2 GRAMD4 ANAPC2 MASP1 SYMPK STX1B ACOX3 OPRD1 ATG4A TCFL5 BLCAP CTF1
ST6GAL2 TJP1 PHF24 CYBRD1 TNRC6C UBE2Q1 DCAF4 VAMP1 CCDC148 ACSL6 LRRC4B TMEM71 ZNF28 ICA1L LRFN4 SMC1A KCTD10 WAC HDLBP SLC2A10 OTUD6A TMEM107 UBE2R2 MT-TP MFAP3
PDE9A ABCA3 SLC6A8 SYNDIG1L YIPF6 CEP170B UROC1 CD79B MCCC2 PPP1R12C CA6 STIMATE WDR81 TMEM184A EPAS1 PFKFB3 TBKBP1 ADGRA1 MEGF6 TCF20 LRRN1 CLEC16A NMT1 EPN2 CIT
TNFSF13 TLCD2 ASPNAT LINC03040 MED31 IKBKB SH3BP5L NCCRP1 FGFR4 DUSP4 TRIM41 DOT1L FEM1A C14orf119 SOCS3 RNF126 KMT5C ALDH1L2 MARVELD3 PEX10 CHST1 RTN4RL1 SHISA9 CDC42EP2 NPC1
MMP25 THRAP3 ACVR2B GTF3C4 HPR ATP10B ATXN7L1 PRDM2 NAXD PLTP MTUS2 SMIM5 ADAM15 CRAMP1 HIC1 EPHA1 LHFPL2 FOXO3 TNRC6A MEX3D ZNF704 DUSP9 KLF17 PLCL2 TSPOAP1
KIAA0513 ARL6IP1 FEV POU2F1 BBX NHLH2 SYNGR1 SMARCC1 FYRD1 ATCAY TMEM250 CCNF C20orf203 LZTS1 RSPO1 RIMS4 CSF1 TNFRSF18 ARSA PKP1 C17orf107 ZNF554 MESD MYO19 GAB2
PITPNM2 SAYSD1 PDLIM4 POU3F1 RPUSD2 ZBTB46 CCDC9B THUMPD2 MBD3 PEX26 KANSL3 TOM1L2 FAM20C FXN RPL27A CUX2 ESPNL MAP2K7 SLC60A1 NUPR1 LAMP1 RUMY4 HPS5 ZNF714 KRTAP10-9
MACROD2 WNT9B VPS53 JCAD TTC36 PEX5 POLDIP3 SNX25 DHODH LDLR STK17B NBPF11 DNASE1L2 LSAMP LAMTOR4 WSCD1 ADGRF3 ZFTA ITGAM SALL2 ADM2 GRIP2 VAV2 SLC35H1 GNG7
RIMS3 TMEM200B CACNG7 GREM2 BICDL1 ADARB1 DUX4L7 NUTF2 ZNF746 CTDSPL CHID1 LCN10 ZNF74 UST CFAP263 RASL12 SNX15 SYT11 GPSM1 SACK1H KLHL27 SGSM1 EFHC1 KLHL25 ITIH5
DUX4L8 NME3 CD7 ACHE B4GALNT3 PLEKHG2 ITPKB PGAP6 ZNF280D GNA11 RAB26 FLT1 TINAGL1 ISLR2 ZC3HAV1 CASZ1 GLP1R NFATC4 CFAP184 RNF7 SHOX ING5 WDR45B MLLT1 TVP23C
GYG2 MECP2 HCN2 GRB7 APLN C22orf46P KIF26A SNX30 B4GALNT4 UBQLN1 SLC11A2 SMOC1 GPR132 CLPP DUSP15 RHOBTB2 GPRIN1 C19orf12 RNF103 PLEKHJ1
